Organism: Homo sapiens
Source: Harmonizome dataset GO Biological Process Annotations
Set type: biological process
Association: gene-biological process associations from curated gene annotations
Measurement: association by literature curation

Genes (13):
ATXN3, ATXN3L, HDAC6, LONP1, LONP2, OMA1, RNF126, RNF5, SDF2L1, STUB1, TOR1A, UBE2W, YME1L1

Gene list: misfolded or incompletely synthesized protein catabolic process
The chemical reactions and pathways resulting in the breakdown of misfolded or attenuated proteins. (Gene Ontology, GO_0006515)
Link: http://amigo.geneontology.org/amigo/term/GO:0006515
